Organism: Saccharomyces cerevisiae S288C
Source: Saccharomyces Genome Database phenotype annotations

Genes whose perturbation gives this phenotype (1):
- UBC4 (E2 ubiquitin-conjugating protein UBC4): overexpression, classical genetics PMID:18466927

Phenotype: metal resistance: normal (cadmium dichloride | N-benzyloxycarbonyl-L-leucyl-L-leucyl-L-leucinal)
Parent terms: is a metal resistance: normal
